Organism: Mus musculus
Source: UniBind robust binding sites (part 2 of 7)
Method: ChIP-seq peaks with a well-placed motif match, within 1000 bases of a transcription start site; from most of the collection's experiments

Genes with a site, most supported first, continued:
Rbm38, Taf4, 4921531C22Rik, Osbpl2, Cables2, Ppdpf, Zgpat, Arfrp1, Pcmtd2, Pkia, Pag1, Spry1, Gm42922, Cog6, Tsc22d2, Tiparp, Map9, Fbxw7, Arhgef11, Mettl25b, Isg20l2, Adam15, Tpm3, Rfx5, Psmd4,
Vps45, ENSMUSG00000106431, H2ac18, Gm20634, ENSMUSG00000105610, Vangl1, ENSMUSG00000089916, Trim33, Lrif1, Rtca, Dnttip2, Camk2d, Lef1, Lef1os1, Ppa2, Gm43254, Nfkb1, Gm567, Adh7, Adh5, 2410004B18Rik, Ctbs, Prkacb, Lyn, Ubxn2b,
Plekhf2, Ripk2, Rmdn1, Ccnc, Usp45, Rusc2, Ccdc107, Rmrp, Ccin, Pole3, 4933430I17Rik, Nfib, Focad, Gm12850, Scp2, Coa7, Spata6, Mknk1, ENSMUSG00000028698, Ccdc17, Dph2, Zmpste24, Trit1, Sf3a3, Zc3h12a,
Lsm10, Zscan20, Rbbp4, Zbtb8os, Zcchc17, Snrnp40, Dnajc8, Eya3, Xkr8, Smpdl3b, Pdik1l, Maco1, Pnrc2, ENSMUSG00000048406, Clcn6, Phf13, Ints11, Cptp, Acap3, Pusl1, Agrn, Cdk14, Phtf2, Tmem60, Fam185a,
Ccdc146, Tomm7, Galnt11, ENSMUSG00000054116, Hadha, Hadhb, Eif2b4, Snx17, ENSMUSG00000107277, Uvssa, Nop14, Grk4, Acox3, Tmem128, Zcchc4, Gm7467, Dck, Scarb2, Dmp1, Pcgf3, Plcxd1, Ddx51, Noc4l, Gm42778, Crybb3,
Coq5, Rplp0, Vsig10, ENSMUSG00000072688, A930024E05Rik, Psmd9, Ogfod2, ENSMUSG00000085433, Tmem248, Gm6598, Pom121, Plod3, Znhit1, Mblac1, Psmg3, Gm26938, Actb, Ccz1, Tecpr1, Gm43267, 4930573C15Rik, Gm15408, Tex26, ENSMUSG00000106674, Pds5b,
Gng11, Pdk4, C1galt1, Calu, Gm13844, Cald1, Trim24, Zfp862-ps, Osbpl3, Cycs, 5430402O13Rik, ENSMUSG00000099068, Hoxa10, Tigd2, Smarcad1, Gng12, ENSMUSG00000053442, Dctn1, Mob1a, ENSMUSG00000107926, Alms1, Gm44089, Aak1, 2610306M01Rik, Abtb1,
Gm15612, Mcm2, Tpra1, Zxdc, Hdac11, Gm43997, Foxp1, Mkrn2, Cacna1c, Tigar, Gm43909, Ppfibp1, Ccdc91, ENSMUSG00000072660, Dmwd, Mir3100, Qpctl, Snrpd2, Cic, Dmac2, Fbl, ENSMUSG00000109015, Paf1, Med29, Zfp568,
Garre1, Zfp619, Zfp715, Pnkp, Med25, Klf13, Chsy1, Gm10974, Slco3a1, Kif7, Zfp710, Ttll13, Crebzf, Gm15416, Acer3, Uvrag, Gm45185, Plekhb1, ENSMUSG00000109171, Clpb, Lrrc51, Rrm1, Swap70, Usp47, Parva,
Nsmce1, Eif3c, Orai3, Rgs10, Ate1, Nsmce4a, 2310057M21Rik, Chst15, Zfp511, Tubgcp2, Shcbp1, ENSMUSG00000084783, Nek3, Tacc1, Hgsnat, Tnks, ENSMUSG00000054247, ENSMUSG00000084954, Acsl1, Rwdd4a, Trappc11, Dctd, Neil3, Naf1, Zfp869,
Upf1, Lsm4, Mast3, Tpm4, Lsm6, Rfx1, C330011M18Rik, Adcy7, Brd7, Rpgrip1l, Fto, Ciao2b, Rpl10-ps2, Ddx19b, 1700030J22Rik, Taf1c, 1700016A09Rik, Mthfsd, ENSMUSG00000097783, Aprt, ENSMUSG00000110498, Sesn3, Endod1, Pde4a, Atg4d,
Vps26b, Ncapd3, Rnf26, Gm49380, Cbl, Hmbs, Gm5617, Rbm7, Spg21, Sltm, Nedd4, Cd109, Cox7a2, Rwdd2a, Pgm3, Impdh2, Nckipsd, Clasp2, Tfe3, Otud5, Hdac6, Atp6ap2, 1810030O07Rik, Ndufb11, Rbm10,
Uba1, C1galt1c1, Ocrl, Apln, Enox2, Flna, Emd, Atp7a, Brwd3, 2810403D21Rik, Nap1l3, Armcx1, Fam199x, Phf8, Prdx4, Eif1ax, Sh3kbp1, Hccs, Gm28095, Inpp4a, ENSMUSG00000102231, ENSMUSG00000102650, Rev1, ENSMUSG00000094497, Tpp2,
Nemp2, Asnsd1, Gm28551, Asdurf, 4930444A19Rik, Sf3b1, Plcl1, Clk1, ENSMUSG00000093843, Tmbim1, Prkag3, Irs1, Gm37447, Efhd1os, Sh3bp4, Gm28382, Fam174a, Pam, ENSMUSG00000100247, Ptpn4, ENSMUSG00000101791, Ube2t, Ptprv, Lmod1, Ipo9,
Nav1, Gm37045, Ptgs2os2, Ivns1abp, ENSMUSG00000100954, Edem3, 2810414N06Rik, Gm9530, Ier5, Axdnd1, Rabgap1l, Pogk, Usf1, ENSMUSG00000104351, Kif26b, Disp1, Gm37800, Gm26169, Angel2, Vash2, Ints7, Dtl, Gm10516, Gm37055, Gm15867,
Ltv1, Epb41l2, Zup1, Slc60a2b, ENSMUSG00000097890, ENSMUSG00000075162, Cep85l, Gm47641, Mcm9, Psap, Vsir, Macroh2a2, Nrbf2, Fam13c, Cisd1, Gnaz, Gm16240, Lss, Slx9, Tpgs1, Gm25794, Mbd3, Ap3d1, Sppl2b, Lsm7,
Gadd45b, Eef2, Cactin, Tdg, Washc4, 5730420D15Rik, Csrp2, Osbpl8, Krr1, Llph, Hmga2, Mirlet7i, ENSMUSG00000112237, Tspan31, A730063M14Rik, Ptges3, Drg1, Plek, Fbll1, Thg1l, Mgat1, Adamts2, ENSMUSG00000085564, Phykpl, Ube2b,
Gm12204, Mrpl55, 2610507I01Rik, Mprip, Mir6921, Ncor1, Rpl26, Per1, Tnfsfm13, Tnfsf12, Kctd11, Taok1, Mir7653, Bltp2, Pigs, Rnft1, Gngt2, Gm11532, Hap1, Acly, Atp6v0a1, Ezh1, Coa3, Cntd1, Snord104,
Gm22711, ENSMUSG00000105884, Smurf2, ENSMUSG00000087393, Abca5, Nat9, Slc38a12, H3f3b, Snhg20, ENSMUSG00000088529, Mir6516, Septin9, Engase, Gaa, Chmp6, Dnajc27, Cenpo, Ptrhd1, Pfn4, Fam228b, Mir6387, E2f6, Gm49326, Polr1f, Twist1,
Bzw2, Mettl28, Srp54a, Ralgapa1, ENSMUSG00000046747, ENSMUSG00000092949, Mipol1, Prps1l3, Trappc6b, L2hgdh, Dmac2l, Gm33929, Prkch, Sipa1l1, Zfp410, Gm47484, Fos, Ttll5, Erg28, Ahsa1, Vipas39, ENSMUSG00000106561, Psmc1, Serpina3f, Cdc42bpb,
ENSMUSG00000093765, Gdi2, Sfrp4, Abt1, H4c6, BC005537, Tubb2b, Eef1e1, Gm33195, Nsd1, Gm47387, ENSMUSG00000110393, Rsl1, Exoc3, ENSMUSG00000114554, Arsb, Gm47210, Gm5086, Ppwd1, Cenpk, Pde4d, Gm47336, Rarb, Gm48162, Mrps16,
Ndst2, Ankrd28, Ncoa4, Samd4, ENSMUSG00000115100, Pip4p1, Mphosph8, Btf3-ps18, Eef1akmt1, 1700039M10Rik, Xpo4, Pbk, Cdca2, Mir6950, Gm49417, Tsc22d1, Gm30246, Tdrd3, Mycbp2, Tm9sf2, ENSMUSG00000085615, Nup155, Nipbl, Lmbrd2, Skp2,
Dap, Cct5, Atpsckmt, Rida, Pop1, Spag1, Gm34529, Ncald, Angpt1, Eif3h, Rad21, Mtbp, Mrpl13, Ntaq1, ENSMUSG00000099958, Mroh1, Hsf1, Bop1, Rpl8, Sun2, Gm16576, Dnal4, Zc3h7b, Tnfrsf13c, Pacsin2,
Prr5, 5031439G07Rik, Atxn10, Chkb, ENSMUSG00000079242, Gm44502, Tmem106c, Dazap2, ENSMUSG00000097093, Prr13, Zfp385a, Coro7, Gm15835, Carhsp1, Litaf, Rrn3, Cep20, Pkp2, Ube2l3, Parl, Map3k13, 1300002E11Rik, P3h2, Osbpl11, Gtpbp8,
Nxpe3, Sod1, Scaf4, Mis18a, Itsn1, Cbr3, Dynlt1a, Ezr, Fndc1, Sft2d1, 4930506C21Rik, Gm49987, Mas1, Zfp54, Lmf1, Jmjd8, ENSMUSG00000049124, Bnip1, Lemd2, Pim1, Gtf2h4, Cd2ap, Gm25135, Ppp2r5d, Sgo1,
Zfp959, Zfp119b, Ticam1, Washc1, Gm50020, Eml4, Plekhh2, Cul2, ENSMUSG00000063087, Arhgap12, Ccny, Rock1, Kctd1, Mocos, Polr2d, Gm26533, Map3k2, Gm10548, Brd8, Kif20a, Matr3, Sting1, Mcc, Cdo1, Rps14,
Hmgxb3, Bvht, Fech, Nars1, Elac1, Acaa2, ENSMUSG00000088689, Gm23119, Dym, Slc66a2, Ankrd13d, Rbm14, Gm21992, Syvn1, Ppp1r14b, Tmem179b, Pepf, Gna14, Ric1, Gm32081, Tll2, Arhgap19, Erlin1, Arl3, Sfxn2,
Tcf7l2, Fhip2a, B230217O12Rik, ENSMUSG00000092655, Rpp38, Enkur, Thnsl1, C8g, Fbxw5, Tmem250, Snapc4, Gm13563, Surf2, Surf1, Rxra, Ttf1, Med27, Kyat1, Dnm1, ENSMUSG00000085087, ENSMUSG00000098367, Gpd2, ENSMUSG00000054181, Ccdc148, Psmd14,
Agps, Rbm45, Clp1, Serping1, Dgkz, ENSMUSG00000087018, Cd44, Ivd, Frmd5, B2m, Shf, Gabpb1, Kcnip3, Acoxl, Vps16, Pced1a, Rassf2, Tmx4, Sec23b, Thbd, Pygb, Nanp, Fam110a, Csnk2a1, Mapre1,
Cbfa2t2, Pxmp4, Rpl5-ps2, Dynlrb1, Cpne1, Rbm12, Gm28036, Gm14224, Ctnnbl1, Ctsa, Ube2v1, Nelfcd, Hps3, Prkci, Zmat3, Atp11b, Zfp267, Larp1b, Elf2, Maml3, Selenot, Mbnl1, Ppid, Dclk2, Naxe,
Bglap2, Mex3a, Muc1, S100a3, ENSMUSG00000085956, Mcl1, Bola1, Gm15444, H4c14, Gm38227, Ankrd35, Pde4dip, Notch2, Trim45, Slc35a3, Ank2, Ccne2, Mmp16, Dnajb5, Clta, Exosc3, Tdrd7, Fsd1l, Plaa, Yipf1,
Nrdc, Mast2, Ipp, Gpbp1l1, Nasp, Tesk2, Eri3, Svbp, AU040320, Ncdn, Gja4, Med18, Tmem222, Paqr7, Syf2, Id3, ENSMUSG00000101493, ENSMUSG00000083404, Sdhb, Ubiad1, Dnajc11, Thap3, Nol9, Tas1r1, Espn,
Pex10, Mterf1b, Snhg26, Kcnh2, Paxip1, Tyms, Slc5a6, Atraid, AI839979, Fam193a, Tnip2, Sh3bp2, Trmt44, Sorcs2, Bloc1s4, Gm43701, Mrfap1, Nsg1, Cpeb2, Cc2d2a, Pcdh7, Rfc1, Rufy3, Grsf1, Gm17092,
Arhgap24, Rpl5, Mtf2, Idua, Ankle2, ENSMUSG00000104970, Gm43759, Prkab1, Fbxw8, Rbm19, P2rx4, AI480526, Stx2, Abhd11, Bud23, Dnajc30, Ssc4d, Snx8, Spdye4b, Rbak, Stard13, Tes, Gm15473, ENSMUSG00000098567, Wasl,
Impdh1, Akr1b1, Fam180a, Ccdc126, Hnrnpa2b1, Cbx3, Nod1, Aqp1, Mrpl35, Polr1a, Ptcd3, 0610030E20Rik, Kcmf1, Pole4, Rtkn, Sumf1, Plxnd1, Washc2, 9530062K07Rik, Gm44260, Gm44148, Ybx3, Dera, Pyroxd1, Leng8,
D030047H15Rik, Zfp551, Trim28, Arhgap35, Dact3, 9330104G04Rik, ENSMUSG00000097266, Nectin2, Xrcc1, Phldb3, Pafah1b3, Bckdha, Zfp607a, Psmc4, Zfp146, Gm5113, Capns1, Zfp975, Zfp719, Rras, Plekha4, Ppp1r15a, Mef2a, 4833412C05Rik, A730056A06Rik,
Pex11a, Wdr93, Me3, ENSMUSG00000092071, Pcf11, Kctd14, Rrp8, Ilk, Rpl27a, Gm45515, Ndufab1, Il4ra, Atxn2l, Gm57854, Kctd13, AI467606, Zfp764, Fbxl19, Vkorc1, Fus, Htra1, Cdcp3, Gm16201, Rnh1, Tnfrsf22,
Rasa3, Tdrp, Pomk, Zfp703, Eif4ebp1, ENSMUSG00000081316, Mtus1, Asah1, Lrp2bp, Ankrd37, Zfp930, Lpar2, Ushbp1, Gtpbp3, Nwd1, Noazfp, Asf1b, Gm10644, Itfg1, Phkb, Gm45640, Pdp2, Tmem208, Fbxl9, Pskh1,
Slc7a6, Hp, Zfp821, Mlkl, Wwox, Mphosph6, ENSMUSG00000074065, Crispld2, Gm26537, ENSMUSG00000104484, Rpl13, ENSMUSG00000064450, Fanca, Itgb1, Mre11a, Ankrd49, Panx1, Bkgd, Ilf3, Spc24, Swsap1, 1810064F22Rik, Prdm10, 4930517E14Rik, Ddx25,
Clmp, 4930546K05Rik, Sidt2, Hykk, Clk3, Myo9a, Senp8, ENSMUSG00000052143, ENSMUSG00000088743, Anp32a, Fem1b, Map2k5, Gm16759, Rpl4, Zwilch, Hacd3, Csnk1g1, Trip4, Gnb5, LOC118567730, Eef1a1, Senp6, Lca5, 4930554C24Rik, Pik3cb,
Cep70, Gm38327, Wdr82, Rad54l2, Uba7, Trex1, Mlh1, Epm2aip1, Gm31410, 1110059G10Rik, Kif15, Sacm1l, Suv39h1, Wdr44, Nkrf, Naa10, Ophn1, Dlg3, Cstf2, Gm15246, Tmem70, Tsga10, Gm26805, ENSMUSG00000041878, Tgfbrap1,
Nabp1, Ccdc150, Aox1, Aox4, Ppil3, Nif3l1, Nop58, Fastkd2, Mdh1b, Ccnyl1, 2810408I11Rik, Fzd5, Bard1, ENSMUSG00000094050, Tmem169, Pecr, Dnajb2, ENSMUSG00000104497, Efhd1, Otos, Capn10, Bok, Bcl2, Ccdc93, Mgat5,
Dars1, Mdm4, Gm29257, Plekha6, Rabif, Ppp1r12b, Gm37099, Uchl5, Ro60, Gm29170, Fmo1, ENSMUSG00000103383, ENSMUSG00000102363, Pbx1, Uap1, Gm37748, Usp21, Dcaf8, Opn3, Chml, Cox20, ENSMUSG00000086350, Wdr26, Mtarc2, Kcnk2,
ENSMUSG00000104507, Nek2, Gm38037, Slc30a1, 1700034H15Rik, Sertad4, Cr1l, Stx11, Aig1, Nhsl1, Ifngr1, Sgk1, E030030I06Rik, Hint3, Ncoa7, Bend3, Qrsl1, Rtn4ip1, Gm20597, Pald1, Arid5b, Gm48023, Ggt5, Gstt3, Gm20441,
Gstt1, Pofut2, Gm10941, Adarb1, Itgb2, Gatd3a, ENSMUSG00000112433, Rrp1, Pdxk, Rps15, Ttc41, Igf1, Gm36283, Gm48851, ENSMUSG00000112706, Gm33677, Gm47972, R3hdm2, Myl6, Myl6b, Castor1, Gm11958, Snora9, Snhg15, C1d,
Etaa1, ENSMUSG00000086468, Rab1a, Cep68, Slc1a4, Aftph, B3gnt2, Fam161a, Erlec1, Fbxw11, Ccng1, Slu7, Gm12153, Ebf1, Trim41, Gm16170, Sqstm1, Ltc4s, Slc22a4, Hint1, Mfap3, Fam114a2, Zfp692, Zfp39, ENSMUSG00000086063,
Gjc2, Zfp867, 4930412M03Rik, Llgl1, Aurkb, Derl2, Mis12, Ncbp3, Mettl16, Nxn, Abr, Spag5, Poldip2, Vma12, Lyrm9, ENSMUSG00000095969, ENSMUSG00000099291, ENSMUSG00000104856, Sp2, Krtap4-25, Dusp3, Cfap97d1, Tmub2, Atxn7l3, Slc25a39,
Fam171a2, Kansl1, Smarcd2, Bptf, Pitpnc1, Abca9, Sox9, Slc39a11, Prcd, Tha1, Timp2, Slc25a10, ENSMUSG00000086929, Dtnb, Matn3, Hpcal1, Rrm2, Rps7, Lamb1, 9330151L19Rik, Gm49383, Arf6, ENSMUSG00000052673, Syne2, Tmem229b,
ENSMUSG00000097729, Dlst, Pgf, Gm26839, Calm1, Cpsf2, Ndufb1, Lyset, Moap1, Papola, Slc25a29, Mir345, Wars1, Wdr25, Dync1h1, Gm35558, Stard3nl, Gm42683, H4c9, H2bc11, H2ac11, ENSMUSG00000105433, Acot13, Tdp2, Gm47732,
Dek, ENSMUSG00000114681, ENSMUSG00000097375, Tes3-ps, ENSMUSG00000025867, Ddx46, 1700066J03Rik, Naa35, Gm48397, Cast, Ell2, Arb2a, Cmya5, Iqgap2, Gfm2, Nsa2, Plpp1, Tcstv4, Ptprg, Top2b, Ppp3cb, 1810062O18Rik, Zswim8, Comtd1, A430057M04Rik,
Capn7, Ercc6, Arhgap22, Cdhr1, Klhl33, Trav13-2, Haus4, Psmb5, Acin1, Mcpt8, Ebpl, Spryd7, Ppp2r2a, 9930012K11Rik, Polr3d, Mir320, Gm41206, Stk24, Gm20957, Cplane1, Myo10, Retreg1, ENSMUSG00000115140, Cox6c, Rnf19a,
Pabpc1, Rrm2b, ENSMUSG00000115249, Tmem65, Ly6e, Gm9568, Zfp707, ENSMUSG00000116120, Plec, Dgat1, Kifc2, Gm17271, Gm6506, Gm18911, Eif3d, Mrtfa, 4930483J18Rik, Tspo, Siral2, Hdac10, C230037L18Rik, Arf3, Tuba1b, ENSMUSG00000116223, Tuba1a,
Gm49450, Tmbim6, ENSMUSG00000116311, Adcy9, Nmral1, ENSMUSG00000085732, Rimbp3, Gm49601, Abcf3, Gm15760, Cldn1, Bdh1, Gm15743, Dlg1, Rnf168, Tfrc, Zbtb20, Cd47, Cep97, Arl6, 4930547E14Rik, Nrip1, Mir99ahg, Ifnar2, Mrps6,
Slc5a3, Gm49711, Pigp, Zbtb21, ENSMUSG00000116838, Snx9, Map3k4, 4732491K20Rik, Rgmb, Zfp677, Zfp983, ENSMUSG00000117070, Tbc1d24, Def6, Gm50017, Pknox1, ENSMUSG00000093323, Gm50225, Daxx, BC051226, AA388235, Flot1, Abcf1, ENSMUSG00000092368, Gm20391,
Ubr2, Chaf1a, Tnfaip8l1, Mydgf, Fbxl17, Gm49866, Twsg1, ENSMUSG00000097154, Gm38220, Gm18738, Gm49970, Zfp35, Pkd2l2, Gm15336, Dpysl3, Mir145a, Txnl1, Ark2n, ENSMUSG00000056682, Ctdp1, Atp9b, Pacs1, Ap5b1, Pola2, Rasgrp2,
Kcnk4, Flrt1, Cox8a, Atl3, Tmem223, Tmem132a, Gda, Tjp2, Zng1, Mir101b, Jak2, Minpp1, Gm54639, Gm50173, Cpeb3, Marchf5, Tctn3, Entpd1, Ndufb8, Slc68a1, Smc3, Gm50402, ENSMUSG00000053117, Csf2ra, Hacd1,
Yme1l1, Mastl, Zmynd19, Ubac1, Brd3os, Mir3088, Ntng2, Rapgef1, Gpr107, D330023K18Rik, Ptges2, Sh2d3c, ENSMUSG00000106994, Mrrf, Rbm18, ENSMUSG00000087187, Arl5a, A430018G15Rik, Arl6ip6, Prpf40a, Marchf7, Metap1d, Chrna1os, Harbi1, Atg13,
G630016G05Rik, ENSMUSG00000086328, ENSMUSG00000099470, Thbs1, Gm13986, Knl1, Gm14137, Tmem62, Mapda, Lcmt2, ENSMUSG00000086416, Cep152, ENSMUSG00000098024, Itpripl1, Ciao1, Tmem127, Mavs, Mkks, Slx4ip, Gm56450, Polr3f, Dzank1, ENSMUSG00000092758, Kiz, Psmf1,
Raly, Eif2s2, Cnbd2, Scand1, Rpn2, Mroh8, Sdc4, Neurl2, Gm11476, Zbp1, Atp5f1e, E2f5, Armc1, 1700017G19Rik, Hspa4l, Pgrmc2, Noct, Mgst2, Gm34240, Miso1, ENSMUSG00000087902, Hcn3, Gm43737, Gm55835, Atp8b2,
Hax1, Gm19710, Lingo4, Zfp687, Vps72, Arnt, H2ac21, Gphr, Gja5, Zfp697, Ptpn22, Gnai3, Sars1, Prpf38b, Pitx2, Papss1, Lamtor3, Gm43689, 1110002E22Rik, Adh4, Metap1, Bcl10, Nexn, ENSMUSG00000065463, Virma,
Cibar1, Nfx1, Nol6, Fancg, Gne, Zbtb5, Ncbp1, Tstd2, Nipsnap3b, ENSMUSG00000085020, Trim32, Plin2, Klhl9, Gm26566, Ror1, Mier1, Dnai4, Ndc1, Glis1, ENSMUSG00000092723, Cmpk1, Ebna1bp2, Cfap57, Ccdc30, Rragc,
Gm12905, Gnl2, Clspn, Zmym1, Zmym6, Tmem39b, ENSMUSG00000085517, Col16a1, Arid1a, Runx3, ENSMUSG00000086884, Srrm1, Eif4g3, Mrto4, Emc1, ENSMUSG00000086159, Spen, Prdm2, Dhrs3, ENSMUSG00000090057, Akap9, Fzd1, Cldn12, Dbf4, Slc25a40,
Psmc2, Dnajc2, Srpk2, ENSMUSG00000086769, Slc35f6, Mir5625, Ppm1g, Gpn1, ENSMUSG00000107142, Fosl2, Ywhah, Fgfr3, Nicol1, Evc2, Gm42555, Gm43184, Ncapg, 1600023N17Rik, Slit2, Gm10441, 4932441J04Rik, Ugdh, Sgcb, Gm43799, Gm34728,
Ythdc1, Shroom3, Bmp2k, Hnrnpd, Lrrc8b, Dr1, Dgkq, Pus1, Ficd, Coro1c, 2210016L21Rik, Mlec, Anapc7, Tmem120b, Mphosph9, Mtrfr, Cdk2ap1, Sbno1, ENSMUSG00000099144, Ncor2, Aacs, Limk1, Rhbdd2, Prkrip1, Cux1,
Pcolce, Zkscan1, Gpc2, Stag3, Gm43720, Eif3b, Radil, ENSMUSG00000093856, Cdk8, Usp12, ENSMUSG00000104845, Rasl11a, Gtf3a, Slc7a1, Gm15411, Tmem168, Arf5, ENSMUSG00000087846, Gm14532, Slc35b4, Mtpn, Zfp786, Skap2, Gm44077, Plekha8,
Herc6, Vamp5, Retsat, Elmod3, ENSMUSG00000079511, Ccdc142, Tex261, Dysf, Timcc, 1600020E01Rik, Gmcl1, Gm44036, Aplf, E230015B07Rik, Sec61a1, Gm44430, Xpc, Lsm3, Mrps25, Slc25a26, Camk1, Bms1, Ltbr, Tspan11, Magohb,
Gm44958, H4c16, Gm43969, Aebp2, Med21, Klhl42, Sinhcaf, Ndufa3, Tsen34, Clcn4, Mir5620, Selenow, Inafm1, Gm44698, Dedd2, ENSMUSG00000108523, Lipe, Exosc5, Zfp420, E130208F15Rik, Proser3, Mir9769, Cox6b1, Lsm14a, ENSMUSG00000108732,
Pepd, Cebpa, Gm45091, Bcat2, Grwd1, ENSMUSG00000110020, Saal1, Nsmce3, Asb7, Lins1, Synm, Chaserr, Zfp592, Gm44899, Hdgfl3, Gm44991, Cemip, Gm44861, Rab30, ENSMUSG00000074024, Gm44633, Map6, Arfip2, ENSMUSG00000089847, Gm45799,
Rps15a, Smg1, 4930583K01Rik, Lyrm1, Ubfd1, Ears2, Tnrc6a, Sgf29, 2510046G10Rik, Ypel3, ENSMUSG00000055323, Gm21974, Gm45785, Taldo1, Pnpla2, Tollip, Cttn, Gm14376, Insr, Mcoln1, Lamp1, Adprhl1, Gas6, Got1l1, Pcm1,
Cyp4v3, Rab3a, Mir7240, Nr2f6, Zfp882, Elmod2, Nacc1, Nfix, Hook2, Dnaja2, Cfap20, Ndrg4, Nae1, Ca7, Nol3, Dpep2, Tango6, Nob1, Zfhx3, Dhodh, Mir1957b, Mon1b, Gan, Gm45747, Cox4i1,
Emc8, Gm27021, Afg3l1, Rhou, Arv1, Ttc13, Zfp1006, Mmp13, Tmem123, Mtmr2, Amotl1, Taf1d, Zfp26, Pin1, Icam4, Keap1, Smarca4, Zbtb44, Gm38346, Gm47785, Pus3, Gm48736, Nectin1, ENSMUSG00000060380, Ppp2r1b,
Mir34b, Mir34c, Btg4, Sin3a, Man2c1, Man2c1os, Islr2, Dis3l, Igdcc4, Gm10646, Zfp280d, Gm27253, Prtg, Myo5a, ENSMUSG00000111348, Lrrc1, ENSMUSG00000099094, Gm28620, Col12a1, Ttk, Cyb5r4, Plscr4, Copb2, ENSMUSG00000051074, Faim,
Srprb, Aste1, Nek11, Parp3, Rrp9, Ifrd2, Gm16343, Rhoa, Tcta, Celsr3, Shisa5, Scap, Pdcd6ip, Cmtm6, Gm33460, Oxsr1, Gm47069, Tcaim, Zfp445, Mid1ip1, Timp1, Elk1, Ndufa1, Rnf113a1, Elf4,
Slc25a14, Dkc1, Pls3, Zfx, Yipf6, ENSMUSG00000073051, Apool, Col4a5, Phka2, Cdkl5, Ctps2, Msl3, Terf1, Efhc1, Phf3, ENSMUSG00000102093, Bag2, Imp4, Vma22, Rnf149, Slc9a2, Slc67a2, Inpp1, Satb2, ENSMUSG00000087022,
Cflar, Gm28818, Speg, Gmppa, Cul3, Gm36970, Rnpepl1, 5033417F24Rik, Adipor1, ENSMUSG00000097988, Gpr37l1, Zbtb41, Gm15479, Nmnat2, Mr1, Acbd6, Tor1aip2, Cop1, Slc19a2, Gm37856, Mpz, Sdhc, Ufc1, Grem2, Fh1,
Desi2, Enah, Hlx, Batf3, Mthfd1l, Akap12, Rgs17, Adgrg6, Abracl, Echdc1, ENSMUSG00000110830, Rspo3, Calhm5, ENSMUSG00000046463, Gm31378, Fyn, Gm31992, Cdk19, Zbtb24, Ddit4, Anapc16, Ascc1, Ppa1, Snrpd3, Gucd1,
Ube2g2, Polrmt, Abca7, Midn, Fam174c, Tle6, Txnrd1, Gm38560, Gm15990, Gm19989, Gas2l3, Ikbip, Apaf1, Gm16155, Mrpl42, Dusp6, Kitl, Gm36997, ENSMUSG00000112430, Gm47522, Tbk1, Rxylt1, Myo1a, Suox, Rab5b,
Cd63, 4921536K21Rik, Dusp18, Pes1, ENSMUSG00000086839, Purb, Cnrip1, Lgalsl, Gm12037, Gm12052, Papolg, ENSMUSG00000084769, Chac2, Rhbdf1, Adam19, Zfp62, Cdc42se2, Slc36a2, Sparc, Guk1, Arf1, Natd1, Trpv2, Adprm, Sco1,
Polr2a, Acadvl, Zfp3, Dhx33, Mybbp1a, Ankfy1, Haspin, Ctns, Shpk, Tsr1, Srr, Smg6, Nek8, ENSMUSG00000084969, Myo1d, Ccl2, Tada2a, Usp32, ENSMUSG00000098943, ENSMUSG00000105025, ENSMUSG00000088184, Mmd, Nme2, Nme1, Nme1-nme2,
Col1a1, ENSMUSG00000085578, 4833417C18Rik, ENSMUSG00000085586, ENSMUSG00000093004, Pip4k2b, Rapgefl1, Igfbp4, Krt10, Krtap31-1, P3h4, Ubtf, Mettl2, Tcam1, Nol11, Wipi1, Galk1, Foxj1, Sec14l1, Cant1, Mir1932, Dus1l, Rab10os, Itsn2, Gm3625,
Asap2, Atxn7l1, Dnajb9, Mir5627, G2e3, Strn3, Eapp, Sec23a, Klhdc1, Nin, Rhoj, Sgpp1, Zbtb1, Riox1, Gm26571, Nek9, Slirp, ENSMUSG00000079036, Mok, 4921507G05Rik, Mark3, 2810029C07Rik, Klc1, Asb13, Dip2c,
Heatr1, Tbce, Sugct, Mplkip, Gm18131, Nkapl, Gm11292, Gm11338, Carmil1, Mrs2, ENSMUSG00000113216, Serpinb6a, Ripk1, Prpf4b, Rreb1, Tmem14c, Phactr1, Sirt5, Iars1, Drd1, Gm48623, Faf2, Uimc1, Caml, Zfp367,
Gm47513, Zfp58, Hmgcr, Enc1, Gm34388, Mast4, Snx18, Flnb, Atxn7, ENSMUSG00000083606, Nid2, Ppif, Selenok, Actr8, Sfmbt1, ENSMUSG00000115120, Bmpr1a, Ghitm, 4933425B07Rik, Gm49319, Osgep, Apex1, Supt16, ENSMUSG00000097533, ENSMUSG00000096030,
ENSMUSG00000040840, Tm9sf1, Gm49747, Tinf2, Gm49067, Gzmb, Nup58, Kpna3, Nuggc, Scara3, Ptk2b, Trim35, 1700001G11Rik, Ppp3cc, Esd, Gpr180, Npr3, Marchf11, Otulinl, Samd12, Fam91a1, Rnf139, Gm49356, Sqle, Zfat,
Ago2, Scrt1, Ppp1r16a, Lrrc14, Recql4, Apol6, Gm8233, Myh9, Tst, Mpst, Gm49490, Mgat3, Mief1, Xpnpep3, St13, Ttll1, Ano6, ENSMUSG00000097643, Asb8, Adcy6, ENSMUSG00000095635, Tmt1a, Atp5mc2, Zfp174, Ubald1,
Nudt16l1, Gm16861, Fgd4, Smpd4, Klhl22, Prodh, Dgcr8, ENSMUSG00000087556, Cdc45, Ufd1, ENSMUSG00000116922, Senp2, Masp1, Rtp4, Gm45338, Gm37419, Bcl6, Lmln, Kalrn, Ccdc14, Timmdc1, Mir3081, Boc, Atg3, Slc35a5,
Chmp2b, Vgll3, Cxadr, Mrpl39, Gm49704, Ttc3, ENSMUSG00000023795, Dact2, Gm34510, Chd1, Zfp52, 9330136K24Rik, Mir6965, Pgp, Mlst8, Snord60, Nherf2, Tbl3, Hagh, Fahd1, Chtf18, Rpusd1, Rhot2, Smim29, ENSMUSG00000116884,
Nudt3, Gm49741, Fkbp5, Gm16195, Srsf3, Gm16196, Trp53cor1, Ndufa7, Rps28, ENSMUSG00000092512, Gnl1, Prr3, Supt3, Dnph1, Zfp119a, Sema6b, Dus3l, Gm49887, Gtf2f1, ENSMUSG00000109739, Epb41l3, Ypel5, Zfp36l2, Gm7523, ENSMUSG00000099663,
Lims2, Fam13b, Cdc23, Ndufa2, Ik, Trim36, ENSMUSG00000103616, Tmed7, Eif1a, Commd10, ENSMUSG00000117588, Camk2a, Fbxo38, Spink10, Zfp532, ENSMUSG00000117992, Mppe1, Impa2, Prelid3a, Nfatc1, 4930445N18Rik, Cndp2, 2010003K11Rik, Rbm4, Ccs,
Ccdc87, Gm16538, Scyl1, ENSMUSG00000098974, Snx15, Mark2, Plaat3, Stx5a, Tex54, Bscl2, Snora57, 1810009A15Rik, Mir5136, Gm49416, Gm50345, Dtx4, Vps13a, ENSMUSG00000046388, Carnmt1, Zfand5, Pabir1, Gm50425, Frat2, Btrc, ENSMUSG00000114673,
Casp7, ENSMUSG00000043623, Fam204a, Cdnf, Msantd7, Hspa14, Camk1d, Plxdc2, Arhgap21, Gm13375, Ehmt1, Ajm1, Dnlz, ENSMUSG00000086779, Pmpca, Entr1, Agpat2, Surf4, Stkld1, Vav2, Brd3, Dync2i2, Nup188, Dolk, Crat,
Garnl3, Gm43761, Rc3h2, Strbp, ENSMUSG00000108210, Gm13481, 1700057H21Rik, Rprm, Ly75, Rbms1, Tank, Dcaf17, Mettl8, Wipf1, Ift70a1, Itprid2, Itgav, Ddb2, Ambra1, ENSMUSG00000085976, Hsd17b12, Gm10801, Qser1, Lin7c, Katnbl1,
Cdin1, Gm13977, Meis2, Chac1, Nusap1, Oip5, Pla2g4e, ENSMUSG00000087555, Ccndbp1, ENSMUSG00000104603, Sord, Stard7, ENSMUSG00000103957, Jag1, Snrpb2, Kat14, Pet117, ENSMUSG00000001768, Naa20, Foxs1, Ttll9, Pigu, Mir695, Epb41l1, Dlgap4,
Srsf6, Tomm34, Zfp663, Gm28163, Ptgis, Prelid3b, Prpf6, Lrrcc1, ENSMUSG00000102699, Gm37979, Rpl22l1, ENSMUSG00000103827, Gm15462, Actl6a, Slc7a11, Setd7, Gm5641, Supt20, Smad9, Ccnl1, Gm37305, Shox2, Tmem131l, Mnd1, Lrba,
ENSMUSG00000093230, Bglap, Arhgef2, Fdps, ENSMUSG00000105204, Efna4, ENSMUSG00000097004, Gatad2b, ENSMUSG00000105350, Npr1, Snapin, S100a6, Crct1, Mrpl9, Oaz3, Ciart, Lix1l, Pias3, Acp6, Bcl9, Atp1a1, Mab21l3, Nras, Slc16a1, Gm43070,
Slc16a4, Gstm5, 4933431E20Rik, Slc72a1, Rwdd3, Gm42928, Gm22322, Unc5c, ENSMUSG00000089737, Ssx2ip, Ttll7, Acadm, Ndufaf6, Parail, Mms22l, Lyrm2, Rpp25l, Vcp, Fbxo10, Slc25a51, ENSMUSG00000088892, Xpa, ENSMUSG00000098518, Rnf20, Rad23b,
Ecpas, Slc31a1, Fkbp15, Ttc39b, Bnc2, 0610043K17Rik, Cc2d1b, Gm12743, Rad54l, ENSMUSG00000095676, Tmem53, Armh1, Ppih, 4933427I04Rik, ENSMUSG00000086275, Mtf1, Cdca8, Airim, Gm12931, Ptpru, Mecr, Ythdf2, ENSMUSG00000077323, Gm28872, Trnau1ap,
Atp5if1, Gm12999, Sh3bgrl3, Stmn1, ENSMUSG00000092812, Hnrnpr, Hp1bp3, Nbl1, ENSMUSG00000093180, Plod1, Exosc10, Plekhn1, Klhl7, Rheb, Pisd, Grpel1, 2210406O10Rik, Tbc1d14, Gm43183, Med28, Ppargc1a, Dhx15, 9230114K14Rik, Sod3, Rbm47,
Gm26725, Apbb2, Clock, ENSMUSG00000072852, ENSMUSG00000106783, Mthfd2l, Sdad1, Anxa3, ENSMUSG00000087611, Aff1, Ibsp, Gbp11, ENSMUSG00000106438, Lrrc8d, Golga3, ENSMUSG00000086247, Pitpnb, ENSMUSG00000099219, Gm27680, ENSMUSG00000085713, Ankrd13a, 4930515G01Rik, Unc119b, Rab35, 1110006O24Rik,
Trafd1, Gm42020, Aldh2, Gm42879, Acad10, Brap, Tctn1, Diablo, Sfswap, ENSMUSG00000104873, Nupr2, Sbds, Tyw1, Eif4h, Wbscr25, Trip6, Slc12a9, Agfg2, Mrm2, Nudt1, Wipi2, Flt1, Ubl3, Medag, Rpa3,
Umad1, Gm45062, Tnpo3, Nrf1, Akr1b10, Cnot4, Parp12, 4930599N23Rik, Mkrn1, Gm10244, Agk, Trbv3, Pdia4, ENSMUSG00000098536, ENSMUSG00000098749, Kbtbd2, ENSMUSG00000108080, Nt5c3, Vmn1r4, Herc3, Prdm5, ENSMUSG00000085689, Kdm3a, Gm15864, Hk2,
Rab11fip5, Anxa4, Gfpt1, Hmces, Gm26636, H1f10, Gm5577, ENSMUSG00000106591, Ccdc174, Gm44712, Sec13, Adipor2, Gm5112, Necap1, P3h3, Chd4, Tnfrsf1a, ENSMUSG00000101191, ENSMUSG00000056771, Tead4, Tulp3, Gm26770, Gm36582, Gm44013, ENSMUSG00000085355,
Mboat7, Zfp667, Zfp324, Chmp2a, Gng8, Mill2, Tomm40, Gm16184, ENSMUSG00000088354, ENSMUSG00000084974, Sertad3, Sertad1, Sirt2, Nfkbib, Hnrnpl, Zfp30, Zfp27, Mir7668, Zfp382, Kmt2b, Mir3569, Gm12758, ENSMUSG00000086526, ENSMUSG00000086631, Kctd15,
Cebpg, ENSMUSG00000108333, ENSMUSG00000093153, Zfp788, 1700008O03Rik, Gm18256, Atf5, ENSMUSG00000074141, Nup62, Gys1, Ruvbl2, Sergef, Ldha, AU020206, Cib1, Gdpgp1, Fes, Iqgap1, Sec11a, Ramac, Tmem126a, Gm44907, Alg8, Rsf1, Aamdc,
Arrb1, Tomt, Trim12a, Gm15133, Trim12c, Zfp143, ENSMUSG00000073867, Insc, Gm44777, Coq7, Gde1, Sephs2, Gm44729, Fgfr2, Abraxas2, 9430038I01Rik, Scgb1c1, C330022C24Rik, Ifitm6, Hras, Lrrc56, Tmem80, Deaf1, Slc25a22, Nap1l4,
Dhcr7, Ctxn1, Ccl25, Elavl1, Cers4, Fnta, Gm45411, Saraf, Gm16178, Psd3, Zfp781a, Nr2c2ap, Pgpep1, Klf2, Mcm5, Siah1a, ENSMUSG00000074178, Chd9, Gm45774, ENSMUSG00000099465, Elmo3, Zdhhc1, Cenpt, Smpd3, Atmin,
Gcsh, Fbxo31, Kbtbd3, Aasdhppt, Birc3, Jrkl, Cep295, Zfp317, Cdc37, Rab3d, Acad8, Thyn1, Jam3, Snx19, ENSMUSG00000111109, Pknox2, Bcl9l, Arcn1, Atp5mg, ENSMUSG00000111082, Fdx1, Hmg20a, Peak1, Ptpn9, Cyp1a1,
Gm36033, Rora, Mto1, Gm17324, Myo6, Ctsh, ENSMUSG00000100522, Usp4, Ndufaf3, ENSMUSG00000103103, Gm42432, Stt3b, Plcd1, Rpsa, Abhd5, Rbm3, Rbm3os, Rp2, Syn1, Uxt, A230072C01Rik, Slc25a5, F8a, Mecp2, Vbp1,
Nono, Atrx, Pgk1, Fam120c, A230072E10Rik, Rrs1, Cops5, Cspp1, Sulf1, Mcm3, Gm20587, ENSMUSG00000102766, Ptp4a1, Fam168b, Il18rap, Raph1, Dnpep, Gm38062, Gm47791, Pde6d, Cops7b, Gm37017, ENSMUSG00000100253, Hes6, Ift54,
Sned1, Ppp1r7, Thap4, Atg4b, Gm28189, Ralb, Epb41l5, Elk4, Klhdc8a, Nuak2, Pik3c2b, Ppfia4, Lgr6, Arl8a, Timm17a, Csrp1, Inava, ENSMUSG00000097113, Rnasel, ENSMUSG00000049881, Prdx6, Suco, Gm29500, Kifap3, Tada1,
Olfml2b, Ndufs2, Gm7871, Ahctf1, ENSMUSG00000073486, Cdc42bpa, Lbr, Gm37168, Mir3473c, Syt14, Mir3962, Plekhg1, Katna1, Ginm1, Tab2, Hebp2, Il20ra, ENSMUSG00000110958, Hbs1l, L3mbtl3, Hddc2, Trappc3l, Mfsd4b3-ps, ENSMUSG00000038491, Wasf1,
Cdc40, Smpd2, Ppil6, ENSMUSG00000111171, Gpx4-ps2, Smpdl3a, Vps26a, Ccar1, Ctnna3, Ado, Dip2a, ENSMUSG00000112662, Slc1a6, Adat3, Scamp4, Map2k2, Zbtb7a, Matk, Mfsd12, Nfic, Nuak1, Gm47962, Mterf2, Nr1h4, Slc25a3,
Mir7688, Gm48882, Btg1, Poc1b, Galnt4, Gm48768, Nap1l1, Cnot2, Gm31593, Helb, Xpot, Zbtb39, Rdh5, Pik3ip1, Gm11951, Morc2a, Tug1, Nipsnap1, Ewsr1, Rhbdd3, Xbp1, Mrps24, Ccm2, Gm12050, Ppp4r3b,
ENSMUSG00000086725, Psme4, Stk10, Npm1, ENSMUSG00000085090, Rack1, Gm25296, Trim7, Zfp354c, Zfp2, Hnrnpab, Cdkl3, Ppp2ca, ENSMUSG00000093006, Septin8, Lyrm7, Gemin5, 2810021J22Rik, Gm45605, Cenpv, ENSMUSG00000086677, Rangrf, Nlgn2, Eif5a, Phf23,
Dvl2, Pelp1, Psmb6, Slc25a11, Rnf167, Spag7, Ccdc92b, ENSMUSG00000093164, Mir22hg, Gm10392, Flot2, Psmd11, Ccl9, Ska2, Prr11, ENSMUSG00000098641, ENSMUSG00000104896, C030037D09Rik, Mrpl27, Eme1, Hoxb6, Nfe2l1, Pcgf2, Mir8102, Pgap3,
Cnp, Psmc3ip, Wnk4, Rpl27, Dhx8, Tmem101, Hexim1, Limd2, ENSMUSG00000075480, Pecam1, Milr1, ENSMUSG00000099125, Gm11656, Nherf1, Fdxr, Rnf157, Snhg16, Snord1c, Tmc6, Gm11724, Ccdc40, Tbc1d16, Eif4a3, Slc38a10, ENSMUSG00000085636,
Bahcc1, Arhgdia, ENSMUSG00000102881, Mafg, Cenpx, Lrrc45, Sf3b6, 5033421B08Rik, Gm48558, Id2, Etv1, Ap4s1, Sptssa, Cfl2, ENSMUSG00000113209, Prorp, Ppp2r3c, Dhrs7, Pigh, Vti1b, Mideas, Ptgr2, Ltbp2, Kcnk10, Ptpn21,
Efcab11, Gm37019, Ccdc85c, Tecpr2, Cinp, Atp5mj, Tmem179, Btbd6, Cdca7l, Itgb8, Lgals8, AW209491, Cdk13, ENSMUSG00000105014, H3c10, Hfe, Foxc1, Gm6093, Gm47916, ENSMUSG00000114525, Pak1ip1, A730081D07Rik, Ranbp9, Rnf182, Gm47523,
Zfp169, ENSMUSG00000053181, Secisbp2, Zfp346, Golm1, Cdc14b, Gm17039, Gm28044, Zfp953, Zfp85, Zfp825, Gm49763, ENSMUSG00000114372, Bdp1, Srek1, Ndufs4, Mocs2, Pelo, Gm10734, Gm18945, Mrps30, ENSMUSG00000097411, Fhit, Gm48860, Slc4a7,
Oxsm, Ngly1, Anxa7, Pofut4, Lrtm1, Uqcc5, Eaf1, Mettl6, Gm18811, Zfp219, Gm49086, Homez, Ipo4, Gzme, Lats2, Ctsb, R3hcc1, Bin3, Tpt1, Gm4285, ENSMUSG00000115092, Gpc6, Mbnl2, ENSMUSG00000115835, Ptger4

Transcription factor: Runx2 (runt related transcription factor 2)
